C1GALT1C1
Homo sapiens, miEAA, NPInter mature

microRNAs (5):
hsa-miR-1284 hsa-miR-3140-3p hsa-miR-337-3p hsa-miR-520d-3p hsa-miR-524-3p
